# ZNF16 (zinc finger protein 16)

Organism: Homo sapiens
Source: ChEA3, ARCHS4 co-expression library
Content: the 300 genes whose expression follows the factor's most closely across public RNA-seq samples

Co-expressed genes (300):
TCF23, ZNF793, FAM221A, PKD1L2, TRIM73, ZNF713, TSLIG3C, HCAR1, ZBTB8B, TMEM266, NPFFR1, TMEM105, CA5A, ZNF556, ZNF665, IZUMO2, AP4S1, ATXN7L3, U2AF2, ZNF774, OR7D2, TLCD2, MINK1, ADGRD2, MTFMT,
PPP5D1P, KIR3DX1, ZNF674, OLA1P3, ZNF716, PBX2, PCBD2, MOGAT3, ARF3, CYP27C1, C5AR2, PDCD6IPP2, RHBG, GNB1, AMD1P4, FOXL2NB, MDS2, ACBD7, CATSPERG, ATP1A4, LRRC57, NFE2L1, SPATA6L, UPF1, ISY1-RAB43,
MORN3, PRR19, TMEM213, CHMP4B, PTGES3L, NOP9, METTL6, GTF2IRD2, MRPS17P1, EIF3EP2, ZBTB8A, ZNF554, PCDHGA8, ASB18, CCDC38, BCAS4, LINC02210, PPP1R9B, CATIP, PCDHB1, RILPL1, STMND1, FRG1BP, CFAP92, TLN1,
RAD23B, PSPN, ZNF891, TAOK2, ZNF385C, RDH13, CCDC122, STPG1, CEACAM22P, CABP4, NUCB1, FER1L5, PRRC2A, BLTP2, BNIP3P28, FAM120A, GLB1L3, RBM22P2, POLN, ZNF99, ZNF850, GANAB, SLC52A1, MYH9, GUSBP2,
TMEM68, P2RX5-TAX1BP3, CNR2, ZBTB3, DAND5, HSCB, USHBP1, PLA2G4C, ZNF785, XPNPEP3, PCDHGA6, FAM227A, CA5B, KCTD19, ZNF431, GTF2IP7, HYKK, NUGGC, ZNF829, SPIRE2, CLN3, ZNF557, NCMAP, RNFT2, TMC2,
MOGS, SBF1, LHFPL5, HDGF, SZRD1, BCL2L15, NMTRS-TGA3-1, IGHD1-1, IGHD1-14, IGHD1-20, IGHD1-26, IGHD1-7, IGHD1OR15-1A, IGHD1OR15-1B, IGHD2-21, IGHD4-11, IGHD4-17, IGHD4-23, IGHD4-4, IGHD4OR15-4A, IGHD4OR15-4B, IGHD5-12, IGHD5-18, IGHD5-24, IGHD5-5,
IGHD5OR15-5A, IGHD5OR15-5B, IGHD6-13, IGHD6-19, IGHD6-25, IGHD6-6, IGHD7-27, IGHVIII-22-2, TRBD1, TRDD1, TRDD2, TRDD3, TRIM60P10Y, BNIP3P37, ZNF675, CIC, RAB35, ELOCP4, F2RL3, CFAP221, ZNF70, IGHD3OR15-3A, IGHD3OR15-3B, GLYR1, RPS6P20,
TERB1, CYP3A43, TSPY21P, CDC42BPB, GEMIN6, ELOCP13, KRTAP5-14P, PRPF19, KLC3, KDM5C, HNRNPL, ARHGEF11, HNRNPUL2, PLEKHD1, KIF6, YWHAEP2, PTGR2, ZNF726, NACC1, MPV17L, LASP1, FAM168B, PDE4C, GALR1, MTND3P3,
PDZD7, ZNF320, TSPAN10, TSPY16P, ZNF843, LCTL, NELFB, PDE11A, PAAF1, IDO2, LRRC74B, IGHD2OR15-2A, IGHD2OR15-2B, PPP3R1, ZNF383, LRRC36, MGAT4B, TLL2, ZNF382, PCDHA9, APH1A, AKT1, SLC26A8, LRRD1, TM2D3,
CAPNS1, BAG6, SNRNP70, LAMP1, ELOCP9, NMNAT1, GRM6, CDY8P, TRAF7, WDR1, NOS1, HNRNPUL1, ZNF835, ZNF396, MSH5, PPP6R1, PRKCSH, SMG5, EIF4G1, MCF2L2, GVQW1, CCDC30, OTUD6A, CSNK1G2, INPPL1,
ASPA, CCNB3P1, ZDHHC5, TCAF2, ZDHHC24, SLC30A2, ACTG1P9, PCDHA4, TFAP4, ELOCP33, DNAJC5, IARS2P1, UBTF, RPL21P135, DMC1, PRKACA, TPTE2P2, SLC36A2, TFE3, ZNF506, HDLBP, NIM1K, SLFN12L, ACTR2, MTND3P20,
MPLKIP, TCEANC2, GSDMA, GYG2P1, SCLY, SKI, CCDC200, ZNF500, WDR73, SH2D3A, SLC14A2, FUT1, PKD2L2, INGX, PNPLA6, ZNF273, VENTXP4, ZNF321P, NEURL4, IGF2R, TMC7, PICALM, DENND2C, NXNL2, POU5F2
